Cancer of of nasal cavities
Homo sapiens, Enrichr library PheWeb 2019

Set type: genes mapped to variants associated with a trait
Resource: http://pheweb.sph.umich.edu/

Genes (18):
AANAT, ANXA1, ARX, ASTN2, CDH8, DBX1, FNBP1, HSD17B12, MAGEB18, MAGEB5, PRKCZ, RHBDF2, RP11-62N21.1, SEMA6B, TRHDE, VAPB, ZBTB20, ZIC1
